Organism: Caenorhabditis elegans
Source: Alliance of Genome Resources disease annotations
Evidence codes: IEA electronic annotation

Associated genes (4):
- C27A7.3 (Ectonucleotide pyrophosphatase/phosphodiesterase C27A7.1;Ectonucleotide pyrophosphatase/phosphodiesterase C27A7.3): marker via orthology, IEA based on Enpp1 (Rno)
- enpp-1 (Ectonucleotide pyrophosphatase/phosphodiesterase C27A7.1;NUC domain-containing protein): marker via orthology, IEA based on Enpp1 (Rno)
- glp-1 (glp-1/Notch intracellular domain): implicated via orthology, IEA based on NOTCH1 (Hsa)
- lin-12 (lin-12/Notch intracellular domain): implicated via orthology, IEA based on NOTCH1 (Hsa)

Disease: aortic valve disease 1
A bicuspid aortic valve disease that has material basis in heterozygous mutation in the NOTCH1 gene on chromosome 9q34.
Identifier: DOID:0080333
Synonyms: AOVD1
Parent terms: is a autosomal dominant disease; is a bicuspid aortic valve disease; is a congenital heart disease; is a Calcification of Aortic Valve
